# G protein-coupled adenosine receptor signaling pathway

Organism: Rattus norvegicus
Source: Gene Ontology annotations
Aspect: biological process
Evidence codes: IBA biological aspect of ancestor; IDA direct assay; IEA electronic annotation; IMP mutant phenotype; ISO sequence orthology

The series of molecular signals generated as a consequence of a receptor binding to extracellular adenosine and transmitting the signal to a heterotrimeric G-protein complex to initiate a change in cell activity.

Genes annotated directly (8):
- Adcy5 (adenylate cyclase 5): acts upstream of or within, ISO
- Adora1 (adenosine A1 receptor): involved in, IEA
- Adora2a (adenosine A2a receptor): acts upstream of or within, ISO | involved in, IDA PMID:12590138; IEA; IBA; ISO
- Adora2b (adenosine A2B receptor): involved in, IEA; ISO
- Adora3 (adenosine A3 receptor): acts upstream of or within, ISO | involved in, IEA; IBA
- Gnai2 (G protein subunit alpha i2): involved in, IDA PMID:11923410; IBA
- P2ry1 (purinergic receptor P2Y1): involved in, IDA PMID:20847060
- P2ry12 (purinergic receptor P2Y12): involved in, IMP PMID:12814667

Identifier: GO:0001973
Synonyms: adenosine receptor signaling pathway, G-protein coupled; adenosine receptor signalling pathway; P1 receptor signaling pathway
Parent terms: is a G protein-coupled purinergic receptor signaling pathway
